cellular response to potassium ion
Homo sapiens, Harmonizome dataset GO Biological Process Annotations 2015

Any process that results in a change in state or activity of a cell (in terms of movement, secretion, enzyme production, gene expression, etc.) as a result of a potassium ion stimulus. (Gene Ontology, GO_0035865)

Link: http://amigo.geneontology.org/amigo/term/GO:0035865
Set type: biological process

Genes (7):
CACNA1H, CARF, CRHBP, CYP11B1, CYP11B2, NPTX1, SOD1
